# negative regulation of immune response to tumor cell (GO:0002838)

Organism: Mus musculus
Source: miEAA, GO Annotations indirect mature

microRNAs (11):
mmu-miR-466k, mmu-miR-669m-5p, mmu-miR-466j, mmu-miR-1199-5p, mmu-miR-466i-5p, mmu-miR-466d-5p, mmu-miR-466l-5p, mmu-miR-466h-5p, mmu-miR-466n-5p, mmu-miR-466m-5p, mmu-miR-1964-5p
